# M16.48

Organism: Homo sapiens
Source: BloodGen3 blood transcription modules
Method: co-expression across 16 blood transcriptome conditions

Genes (47):
- ACTRT1 (actin related protein T1)
- BAIAP2 (BAR/IMD domain containing adaptor protein 2)
- BEND7 (BEN domain containing 7)
- C22orf23 (chromosome 22 open reading frame 23)
- CASP3 (caspase 3)
- CCNT2 (cyclin T2)
- DIXDC1 (DIX domain containing 1)
- DMD (dystrophin)
- EPHA10 (EPH receptor A10)
- GNAT1 (G protein subunit alpha transducin 1)
- HCN4 (hyperpolarization activated cyclic nucleotide gated potassium channel 4)
- KLF15 (KLF transcription factor 15)
- LBH (LBH regulator of Wnt signaling pathway)
- LILRB2 (leukocyte immunoglobulin like receptor B2)
- LOC391475
- LOC401056
- LOC442711
- LOC554223
- LOC641860
- LOC642399
- LOC643665
- LOC646562
- LOC647741
- LOC649044
- LOC651680
- LOC654187
- LOC728229
- HS.540289
- HS.548045
- HS.575473
- MAPK4 (mitogen-activated protein kinase 4)
- MAZ (MYC associated zinc finger protein)
- MDGA1 (MAM domain containing glycosylphosphatidylinositol anchor 1)
- NALF2 (NALCN channel auxiliary factor 2)
- NOC4L (nucleolar complex associated 4 homolog)
- OPRM1 (opioid receptor mu 1)
- OR2W5 (olfactory receptor family 2 subfamily W member 5 (gene/pseudogene))
- RAMP2 (receptor activity modifying protein 2)
- RPS6KL1 (ribosomal protein S6 kinase like 1)
- RSPO2 (R-spondin 2)
- RXRG (retinoid X receptor gamma)
- SLC2A11 (solute carrier family 2 member 11)
- TGFB3 (transforming growth factor beta 3)
- USP41P (ubiquitin specific peptidase 41, pseudogene)
- VAX2 (ventral anterior homeobox 2)
- WDFY4 (WDFY family member 4)
- ZNF682 (zinc finger protein 682)

Module aggregate: A21
